# SPDEF (SAM pointed domain containing ETS transcription factor) (part 2 of 2)

Organism: Homo sapiens
Source: UniBind robust binding sites
Method: ChIP-seq peaks with a well-placed motif match, within 1000 bases of a transcription start site; from most of the collection's experiments

Genes with a site, most supported first, continued:
ZNF569, C19orf33, AC005625.1, PSMD8, PLEKHG2, ENSG00000187534, ZNF546, BLVRB, SPTBN4, SHKBP1, COQ8B, SNRPA, ACTMAP, AXL, CEACAM6, RPS19, ARHGEF1, ENSG00000213904, PHLDB3, ZNF576, IRGQ, SRRM5, ZNF428, SMG9, ZNF45,
ZNF155, ZNF223, ZNF224, ZNF225-AS1, ZNF225, ZNF226, AC138470.2, ZNF235, ZNF112, ZNF180, PVR, CEACAM16-AS1, ENSG00000288773, TOMM40, ENSG00000267282, CLPTM1, PPP1R37, ENSG00000267348, TRAPPC6A, BLOC1S3, ERCC1, OPA3, ENSG00000279407, SYMPK, CCDC61,
SLC1A5, AC008622.2, MIR3190, MIR3191, CCDC9, SELENOW, ZNF114, ENSG00000268186, CYTH2, LOC105372430, SPHK2, RPL18, SNRNP70, RPS11, PRR12, RRAS, BCL2L12, IRF3, PRMT1, TBC1D17, AKT1S1, NAPSA, JOSD2, CTU1, ETFB,
ZNF175, ENSG00000289967, ZNF613, ZNF701, ZNF765, ZNF331, MYADM, ENSG00000228323, PRPF31, TFPT, LENG1, ENSG00000267265, TNNT1, DNAAF3-AS1, PPP6R1, HSPBP1, ZNF581, LINC01864, ZNF787, ZSCAN5A, ZSCAN5A-AS1, ZNF582, ZNF582-DT, ZNF304, AC005261.2,
ZNF547, TRAPPC2B, ENSG00000268133, ZNF549, ZNF416, ZNF552, ZNF497, ENSG00000252211, ENSG00000268230, ENSG00000269054, RPS5, MIR4754, ZNF446, AC012313.7, SLC27A5, AC012313.9, ZBTB45, CHMP2A, MZF1, RPL23AP79, ENSG00000223751, LINC01115, AC144450.1, TRAPPC12, AC108488.1,
RNASEH1, RNASEH1-DT, ENSG00000286905, RPS7, LOC124907726, ID2, ID2-AS1, TAF1B, RRM2, LINC01376, RHOB, ENSG00000290108, HS1BP3-IT1, LDAH, SF3B6, FAM228B, AC013267.2, ASXL2, RAB10, SLC5A6, ATRAID, EIF2B4, SNX17, ZNF512, ENSG00000259080,
MRPL33, WDR43, GALNT14, MEMO1, BIRC6, STRN, CDC42EP3, RMDN2, SOS1, COX7A2L, AC010883.3, THADA, PPM1B, ENSG00000273106, ENSG00000285542, SRBD1, RHOQ, ATP6V1E2, EPCAM, ENSG00000234690, MSH2, ERLEC1, ENSG00000115239, ACYP2, ENSG00000289065,
MTIF2, FANCL, AC007250.1, AHSA2P, CCT4, B3GNT2, UGP2, ENSG00000289943, SPRED2, MEIS1, PROKR1, GFPT1, GMCL1, LINC01816, C2orf42, TGFA, MCEE, MPHOSPH10, ZNF638, PRADC1, CCT7, TPRKB, MOGS, AC005041.5, LBX2,
LBX2-AS1, LINC01291, AC062037.3, MAT2A, PARTICL, RNF181, ENSG00000288858, POLR1A, PTCD3, IMMT, AC009309.1, CHMP3, EIF2AK3, EIF2AK3-DT, ENSG00000288960, ZNF514, ZNF2, ENSG00000289685, SNRNP200, KANSL3, FAM178B, ACTR1B, MITD1, MRPL30, TXNDC9,
PDCL3, ENSG00000289077, CNOT11, IL18R1, FHL2, GCC2, LIMS1, GCC2-AS1, SEPTIN10, SOWAHC, AC017002.6, TMEM87B, ZC3H8, CHCHD5, ENSG00000237753, INSIG2, STEAP3, EPB41L5, NIFK, UGGT1, ENSG00000289982, VMA22, IMP4, GPR39, HNMT,
RND3, STAM2, AC079790.2, PLA2R1, RBMS1, MIR4785, PSMD14, PSMD14-DT, IFIH1, GCA, COBLL1, TTC21B, RN7SL813P, NOSTRIN, DYNC1I2, HAT1, OLA1, ENSG00000280414, CIRSR, SCRN3, LNPK, MTX2, LINC01116, LINC01117, HNRNPA3,
AC079305.3, MIR4444-1, NFE2L2, AC079305.1, PDE11A, RBM45, CHROMR, PRKRA, PJVK, AC068196.1, ITPRID2, ENSG00000260742, DNAJC10, NUP35, ITGAV, TFPI, GULP1, AC005540.1, GTF3C3, MOB4, HSPD1, SGO2, NIF3L1, PPIL3, ORC2,
ENSG00000183308, BMPR2, AC064836.3, CARF, WDR12, PARD3B, NRP2, ENSG00000237892, ENSG00000233143, RNF25, STK36, PRKAG3, CFAP65-AS1, ANKZF1, ATG9A, GMPPA, AC053503.5, ENSG00000233868, FARSB, MRPL44, TRIP12, FBXO36, SP110, ENSG00000230385, ATG16L1,
DGKD, AC013726.1, COPS8, COPS8-DT, MLPH, ENSG00000289261, ANKMY1, DUSP28, MTERF4, ENSG00000289253, PPP1R7, PASK, SRXN1, PSMF1, AL110114.1, STK35, SNRPB, MRPS26, ITPA, ENSG00000289494, CDC25B, SMOX, FERMT1, PLCB4, SLX4IP,
BTBD3, SNRPB2, AL034428.1, AL121892.1, DZANK1, POLR3F, SEC23B, SMIM26, ENSG00000284776, RIN2, THBD, CST13P, ACSS1, FRG1CP, ENSG00000291100, ENSG00000282870, ID1, ENSG00000289875, ABALON, TPX2, ENSG00000289492, CDK5RAP1, ENSG00000288878, RALY, RALY-AS1,
AHCY, DYNLRB1, TP53INP2, MYH7B, GSS, PROCR, SCAND1, AL035420.1, NORAD, EPB41L1, AAR2, MROH8, RPN2, SRC, SNHG17, RALGAPB, ZHX3, FITM2, STK4, STK4-DT, PIGT, ACOT8, ZSWIM3, CTSA, NEURL2,
PCIF1, AL162458.1, ZNF335, LOC100131496, NCOA3, LINC01270, PTPN1, RIPOR3-AS1, ADNP, STX16, STX16-NPEPL1, NELFCD, ENSG00000285091, PRELID3B, PTK6, ATP5PF, GABPA, AP001596.1, LTN1, USP16, AF129075.2, MAP3K7CL, ENSG00000156273, CFAP298, CFAP298-TCP10L,
IFNAR1, ENSG00000289238, RCAN1, SETD4, ENSG00000236677, AP001432.1, GET1, GET1-SH3BGR, ABCG1, MCM3AP, YBEY, BCL2L13, ATP6V1E1, UFD1, CDC45, TRMT2A, RANBP1, ZNF74, SNAP29, PI4KA, TOP3B, TFIP11, TFIP11-DT, Z99774.1, MIATNB,
ENSG00000275942, ENSG00000276991, NF2, ZMAT5, UQCR10, SMTN, EIF4ENIF1, AL096701.4, DEPDC5, RFPL2, RBFOX2, MYH9, EIF3D, ENSG00000287236, C1QTNF6, GGA1, ENSG00000100101, NOL12, ANKRD54, EIF3L, PICK1, BAIAP2L2, TOMM22, ENSG00000228274, ATF4,
ADSL, ENSG00000284431, DESI1, XRCC6, MCAT, ENSG00000235159, ENSG00000289044, ENSG00000197182, GTSE1, GTSE1-DT, BHLHE40, EDEM1, AC026202.2, AC026202.3, MTMR14, CRELD1, HRH1, MKRN2, RPL32, CCDC174, CAPN7, COL6A4P1, HACL1, BTD, ANKRD28,
DPH3, OXNAD1, SGO1, ENSG00000231304, CMC1, AZI2, ZCWPW2, ENSG00000283563, RBMS3-AS3, OSBPL10, ZNF860, UBP1, GOLGA4, GOLGA4-AS1, APRG1, MYD88, SLC25A38, AC104850.2, RPSA, AC099541.1, SS18L2, ENSG00000271192, ENSG00000186448, ENSG00000233509, SACM1L,
ENSG00000230530, ELP6, SMARCC1, RNU7-128P, SHISA5, COL7A1, ENSG00000228350, QRICH1, ENSG00000290315, USP19, LAMB2, USP4, GPX1, APEH, GMPPB, HEMK1, PARP3, RRP9, ABHD14B, ACY1, RPL29, MIRLET7G, GLYCTK, UQCC5, NEK4,
CHDH, IL17RB, SELENOK, ENSG00000289063, ENSG00000174840, AC092418.2, DENND6A, RPP14, HTD2, TMF1, MITF, FOXP1, SHQ1, ROBO1, GBE1, CGGBP1, ZNF654, LOC128031834, PROS1, RIOX2, CLDND1, CLDND1-AS1, RPL19P7, DCBLD2, AC091212.1,
PCNP, ZBTB11, ZBTB11-AS1, RPL24, ENSG00000244119, CEP97, NFKBIZ, ALCAM, PHLDB2, AC117509.1, SLC35A5, ATG3, USF3, ZDHHC23, AC128687.2, AC026341.1, TIMMDC1, ENSG00000272662, ADPRH, ENSG00000272967, COX17, GSK3B-DT, GOLGB1, ENSG00000288868, FAM162A,
MIX23, WDR5B, ENSG00000242531, WDR5B-DT, KPNA1, LOC107984000, CCDC14, SNX4, ALG1L1P, RUVBL1, RPN1, ISY1, ISY1-RAB43, ENSG00000288996, RPL32P3, ACP3, AMOTL2, MSL2, DBR1, ARMC8, MRPS22, COPB2, COPB2-DT, SLC25A36, AC117383.1,
RNF7, ENSG00000285558, ATR, U2SURP, U2SURP-AS1, PLSCR1, HLTF, HLTF-AS1, ERICH6, ERICH6-AS1, ENSG00000289885, ENSG00000290079, PLCH1, SLC33A1, ENSG00000284952, LOC105374174, GMPS, TIPARP, LINC00886, LEKR1, RNA5SP146, AC092944.1, LXN, IFT80, SMC4,
TRIM59, TRIM59-IFT80, PDCD10, SERPINI1, TERC, Telomerase-vert, PHC3, RPL22L1, PLD1, ECT2, LINC02015, TTC14, TTC14-DT, CCDC39-AS1, CCDC39, ALG3, EEF1AKMT4, EEF1AKMT4-ECE2, VPS8, MAP3K13, LIPH, NMRAL2P, ENSG00000197099, RFC4, AC112907.1,
BCL6, ENSG00000289331, ENSG00000290021, AC092941.2, LPP, TPRG1, ENSG00000234076, OPA1, EEF1A1P23, FAM43A, PCYT1A, RNF168, NAA50P2, NCBP2, NCBP2AS2, ZNF718, PCGF3-AS1, MAEA, SLBP, TMEM128, ENSG00000289032, MRFAP1L2, LINC02482, FAM86KP, LOC105369250,
SLC2A9-AS1, BOD1L1, MIR5091, ZBED11, ENSG00000288606, PPARGC1A, SMIM20, TLR6, SMIM14, SMIM14-DT, UBE2K, LIMCH1, TMEM33, ENSG00000249771, LOC105374428, GUF1, COMMD8, LOC107986277, SLAIN2, ENSG00000250815, CLOCK, ENSG00000272969, EXOC1, POLR2B, NOA1,
ADAMTS3, ANKRD17, ANKRD17-DT, CXCL8, AREG, PARM1, G3BP2, AC092674.1, SEC31A, LIN54, COPS4, PLAC8, HELQ, MRPS18C, CDS1, ARHGAP24, AFF1, TIGD2, ADH5, LOC100507053, DNAJB14, PPP3CA, PPP3CA-DT, SLC39A8, ARHGEF38,
ENSG00000250522, ALPK1, ZGRF1, LARP7, ARSJ, METTL14, METTL14-DT, USP53, ENSG00000178636, ARLN, AC053545.1, BBS12, ENSG00000224786, AFG2A, NUDT6, ENSG00000289869, MFSD8, ABHD18, ELF2, ENSG00000145391, TBC1D9, ENSG00000273472, USP38, USP38-DT, ARFIP1,
TIGD4, MAP9, TMEM144, TMEM192, CLCN3, GALNT7, GALNT7-DT, FBXO8, CEP44, LINC01098, AC074194.1, ENSG00000271538, LRP2BP, ANKRD37, CYP4V2, FLJ38576, LINC01511, ENSG00000188002, SDHAP3, NSUN2, SRD5A1, ROPN1L, ENSG00000250600, MYO10, GOLPH3,
ENSG00000272086, TARS1, ENSG00000249572, AC025754.1, LIFR, LIFR-AS1, MIR3650, RICTOR, ENSG00000289196, RPL37, CARD6, ENSG00000286656, ENSG00000289206, AC008875.1, ANXA2R-AS1, ENSG00000261604, TMEM267, AC114956.3, PAIP1, EMB, ESM1, IL31RA, IL6ST, IL6ST-DT, PDE4D,
PDE4D-AS1, KIF2A, ENSG00000288643, IPO11, ERBIN, SREK1, AC025442.1, ENSG00000248884, AC093523.1, SLC30A5, AK6, RAD17, TAF9, MARVELD2, POC5, F2RL1, ENSG00000289924, AGGF1, ENSG00000285000, WDR41, AP3B1, SERINC5, ENSG00000288741, ZFYVE16, ENSG00000289317,
AC026726.1, XRCC4, TMEM167A, COX7C, TMEM161B, TMEM161B-DT, AC123595.1, AC123595.2, LUCAT1, RFESD, GGCTP1, MIR583, LNPEP, AC009126.1, GIN1, PPIP5K2, NUDT12, SLC25A46, WDR36, AC008572.1, SRP19, DCP2, MCC, PGGT1B, AC008494.3,
TMED7, TMED7-TICAM2, COMMD10, ENSG00000271918, SRFBP1, SNX24, PPIC, ENSG00000249996, CSNK1G3, ENSG00000288766, GRAMD2B, LMNB1, LMNB1-DT, LYRM7, RAPGEF6, P4HA2, RAD50, AFF4, AFF4-DT, HSPA4, AC113410.4, CDKL3, UBE2B, ENSG00000273345, AC005355.1,
SEC24A, SAR1B, CAMLG, ENSG00000280987, SNHG4, PAIP2, SPATA24, PURA, ENSG00000254363, ANKHD1-DT, WDR55, HARS2, HARS1, VTRNA1-3, PCDHA5, PCDHA12, ENSG00000278915, PCDHAC2, AC010223.1, ENSG00000288892, TAF7, ENSG00000288095, PCDHGA7, DELE1, RNF14,
ARHGAP26, NR3C1, RBM27, RBM27-POU4F3, STK32A, ENSG00000250343, FBXO38, ENSG00000247199, ADRB2, GRPEL2, ENSG00000285736, CSNK1A1, HMGXB3, TIGD6, TCOF1, RPS14, SYNPO, RBM22, TNIP1, ENSG00000289970, ANXA6, AC008641.1, SAP30L, UBLCP1, ENSG00000288764,
ZBED8, LINC01366, ENSG00000253348, FBXW11, ENSG00000288799, STK10, BNIP1, ENSG00000253172, ENSG00000253428, NOP16, HIGD2A, UIMC1, GRK6, PRR7, ENSG00000246334, TMED9, N4BP3, PHYKPL, ZNF354B, RUFY1, CANX, MRNIP, MRNIP-DT, LINC00847, HEIH,
ZFP62, LINC01962, TRIM41, MIR4638, EXOC2, ENSG00000271727, LINC01600, LINC02521, ENSG00000230438, PRP4K, AL138831.1, RIOK1, CAGE1, BLOC1S5, BLOC1S5-TXNDC5, GCNT2P1, ENSG00000289863, RNF144B, TDP2, ACOT13, GMNN, H4C2, H2AC4, H4C5, H4C8,
ENSG00000289447, LOC101928743, HMGN4, LINC00240, ENSG00000287966, ZNF184, AL021918.5, LINC01012, ZNF165, AL121944.1, ZSCAN16, AL358933.1, ZSCAN16-AS1, ZSCAN9, ZKSCAN3, ZSCAN12, ENSG00000224157, AL645939.4, AL645939.5, PPP1R11, ENSG00000229068, ENSG00000288805, LINC02569, PRR3, GNL1,
MRPS18B, PPP1R10, HCG20, MUC22, HCG27, AL662844.4, MICA, ENSG00000288587, PRRC2A, ENSG00000289375, NEU1, SKIC2, NELFE, WHR1, DXO, SLC39A7, RXRB, HCG25, ENSG00000289975, VPS52, RPS18, PFDN6, WDR46, MIR6834, LEMD2,
TAF11, KCTD20, PXT1, CDKN1A, DINOL, PPIL1, C6orf89, ZFAND3, ZFAND3-DT, MDFI, TOMM6, MRPS10, NFKBIE, EFHC1, TMEM14A, FBXO9, LOC128031835, SMAP1, LINC00472, COL12A1, IBTK, CYB5R4, MRAP2, TBX18, NT5E,
SNX14, MAP3K7, NDUFAF4, CD164, AL359711.2, MARCKS, FRK, RWDD1, ENSG00000289304, SMPDL3A, TRMT11, ECHDC1, AKAP7, TBPL1, LOC128092253, LINC03002, IFNGR1, CCDC28A, CCDC28A-AS1, REPS1, LOC102723690, VTA1, NMBR, STXBP5, STXBP5-AS1,
SASH1, PPIL4, RAET1E, ENSG00000285991, MTHFD1L, DCPH1, RMND1, MTRF1L, TMEM242, ENSG00000271040, WTAP, MRPL18, TCP1, MAP3K4, MAP3K4-AS1, ENSG00000112541, LINC00602, SFT2D1, LOC100289495, INTS1, TMEM184A, MAD1L1, SNX8, TNRC18, RAC1,
DAGLB, CCZ1B, MIOS, ENSG00000272894, COXFA4, AC007029.1, TMEM106B, ARL4A, ETV1, ANKMY2, LOC101927609, ENSG00000283321, SNX13, ENSG00000279048, KLHL7, NUP42, OSBPL3, HNRNPA2B1, SKAP2, TAX1BP1, TAX1BP1-AS1, NOD1, GARS1, ENSG00000196295, ENSG00000188185,
ENSG00000290065, LOC124901619, COA1, YKT6, NUDCD3, DDX56, COBL, SEC61G, SEC61G-DT, ZNF107, ENSG00000289108, ENSG00000282381, KCTD7, ENSG00000284461, LOC100996437, SBDS, TYW1B, POM121, NSUN5, VPS37D, LIMK1, ENSG00000277072, ENSG00000289346, ENSG00000290833, ENSG00000242073,
POM121C, PMS2P3, HIP1, RHBDD2, RNU6-863P, ENSG00000290729, ENSG00000289059, PHTF2, TMEM60, DMTF1, DMTF1-AS1, STEAP1, FZD1, MTERF1, LOC112267986, TMBIM7P, TFPI2, ENSG00000234695, BET1, CASD1, PON2, SDHAF3, CCZ1P1, TECPR1, PDAP1,
BUD31, ZNF655, ENSG00000272647, TRIM4, GJC3, AC004522.3, MCM7, MBLAC1, AC073842.2, LAMTOR4, ENSG00000288976, SLC12A9, SLC12A9-AS1, TRIM56, SERPINE1, FBXL13, ARMC10, PMPCB, ORC5, ENSG00000228393, EFCAB10, AC005050.3, CCDC71L, DNAJB9, THAP5,
IFRD1, SMIM30, ENSG00000289630, AC092590.1, LSM8, ENSG00000225795, GRM8, GCC1, ENSG00000289434, METTL2B, TNPO3, TPI1P2, AHCYL2, UBE2H, ENSG00000244036, ZC3HC1, KLHDC10, CHCHD3, RNU6-92P, AKR1B1, CYREN, AC083862.3, LUC7L2, AC083880.1, TBXAS1,
HIPK2, MKRN1, SSBP1, WEE2-AS1, GSTK1, TPK1, ENSG00000286171, AC073140.2, PDIA4, ZNF786, ZNF398, ZNF425, RN7SL521P, AGAP3, NUB1, KMT2C, LINC01003, RBM33, RBM33-DT, AC009403.2, ENSG00000289418, LINC01022, MIR5707, ZNF596, ENSG00000223508,
AC004908.2, ENSG00000275461, FAM66B, FAM86B3P, CLDN23, RP1L1, MTMR9, AF131216.4, AF131216.5, FDFT1, LONRF1, TUSC3, PCM1, ASAH1, ENSG00000245281, PSD3, CCAR2, TNFRSF10D, CHMP7, MIR6876, BNIP3L, SDAD1P1, TRIM35, PTK2B, GSR,
POFUT3, MAK16, ZNF703, ASH2L, NSD3, AC087623.2, LETM2, TCIM, SPIDR, ENSG00000290028, PCMTD1, ENSG00000228801, RNU6ATAC32P, TGS1, TMEM68, SDCBP, NSMAF, YTHDF3, ENSG00000270673, RRS1, RRS1-DT, RDH10-AS1, ELOC, GDAP1, AC103952.1,
HNF4G, ZFHX4, ENSG00000286675, LINC01607, TPD52, RPS5P5, IMPA1, ZFAND1, CHMP4C, SNX16, LINC02235, LRRCC1, CA13, ENSG00000258256, MMP16, ENSG00000253553, OSGIN2, NBN, FSBP, VIRMA, VIRMA-DT, CFAP418, LAPTM4B, MATN2, RPL30,
ENSG00000288752, NIPAL2, VPS13B, VPS13B-DT, YWHAZ, AP001330.4, ENSG00000253633, SLC25A32, DCAF13, ENSG00000251003, MAL2, TAF2, AP005717.2, SACK1A, C8orf76, ATAD2, TYW2, ZNF572, TRIB1, LRATD2, ENSG00000253438, MYC, PVT1, MIR1204, GSDMC,
AF228727.1, NDRG1, AC083843.2, ENSG00000289405, CHRAC1, LY6K, THEM6, LNCOC1, LY6E, ENSG00000247317, ZC3H3, RN7SKP175, AC067930.8, GSDMD, LOC100310756, SACK1H, IQANK1, MIR4664, EXOSC4, AC109322.1, ENSG00000290230, MAF1, CPSF1, AC233992.3, ZNF251,
COMMD5, RFX3, ENSG00000232104, ENSG00000288963, SPATA6L, JAK2, GLDC, LINC02851, MPDZ, AL162386.2, CCDC171, SAXO1, RRAGA, RPS6, KLHL9, MTAP, ENSG00000264545, IFT74, PLAA, NDUFB6, APTX, SUGT1P1, CYP4F26P, PRSS3, UBAP2,
RN7SKP114, ENSG00000288949, IL11RA, VCP, PIGO, PIGO-AS1, CREB3, TLN1, MIR6853, CLTA, RNF38, AL512604.3, EBLN3P, GRHPR, ZBTB5, EXOSC3, SHB, ENSG00000180071, ENSG00000204860, PGM5P2, ENSG00000278077, ENSG00000288225, RNA5SP283, LINC01410, AL512625.3,
PTAR1, LINC01504, TRPM6, RASEF, FRMD3-AS1, IDNK, TUT7, CDK20, CKS2, IARS1, SNORA84, IPPK, BICD2, AL133477.2, ZNF367, CDC14B, NANS, AL359710.1, ERP44, INVS, MSANTD3, TXN, DNAJC25, DNAJC25-GNG10, LRRC37A5P,
ZFP37, PRPF4, CDC26, PHF19, C5, CNTRL, RBM18, MRRF, ZBTB26, PSMB7, GOLGA1, PPP6C, RABEPK, GAPVD1, LRSAM1, RPL12, NIBAN2, STXBP1, TTC16, PTRH1, FPGS, DPM2, SLC25A25, NAIF1, BBLN,
SLC27A4, CERCAM, ZDHHC12, ENSG00000223478, CRAT, PTPA, PTGES, GPR107, ENSG00000289226, ABL1, LOC128092248, NUP214, PRRC2B, TTF1, GTF3C4, DDX31, GTF3C5, LOC105376306, SURF6, REXO4, RNU6ATAC, ENSG00000238058, NPDC1, SAPCD2, TPRN,
CLCN4, MID1, TCEANC, GEMIN8, AP1S2, PHKA2, ENSG00000286724, SAT1, SAT1-DT, LOC127933115, POLA1, TAB3, RPGR, VEZTP1, ZNF674-AS1, ZNF674, ENSG00000288759, USP11, ARAF, ENSG00000289890, RBM3, AC115618.1, WAS, PQBP1, TIMM17B,
OTUD5, ENSG00000288908, CCDC22, ENSG00000230216, CPSF1P2, SHROOM4, FAM156A, SMC1A, RIBC1, FAM120C, MAGED2, LINC01278, LAS1L, HEPH, OPHN1, ENSG00000235382, IGBP1, KIF4A, PDZD11, TAF1, PGK1, DIAPH2-AS1, ARMCX5, ARMCX5-GPRASP2, SLC25A53,
CLDN2, NXT2, RNF113A, NDUFA1, NKAP, ENSG00000282933, MEMO1P4, OCRL, ZNF280C, ENOX2, IGSF1, LOC124905218, HTATSF1, RBMX, HNRNPCP10, CMC4, BRCC3, MTCP1, CLIC2, RPS4Y1, AC006040.1
